Organism: Homo sapiens
Source: miEAA, miRTarBase mature

microRNAs (105):
- hsa-let-7b-5p
- hsa-miR-103a-3p
- hsa-miR-1260b
- hsa-miR-1267
- hsa-miR-1273h-5p
- hsa-miR-129-1-3p
- hsa-miR-129-2-3p
- hsa-miR-1304-3p
- hsa-miR-1343-3p
- hsa-miR-155-5p
- hsa-miR-15a-5p
- hsa-miR-15b-5p
- hsa-miR-16-5p
- hsa-miR-17-3p
- hsa-miR-1915-3p
- hsa-miR-195-5p
- hsa-miR-197-3p
- hsa-miR-2276-5p
- hsa-miR-2392
- hsa-miR-30b-3p
- hsa-miR-30c-1-3p
- hsa-miR-30c-2-3p
- hsa-miR-3125
- hsa-miR-3173-5p
- hsa-miR-363-5p
- hsa-miR-3651
- hsa-miR-367-5p
- hsa-miR-3672
- hsa-miR-3689a-3p
- hsa-miR-3689b-3p
- hsa-miR-3689c
- hsa-miR-377-5p
- hsa-miR-378g
- hsa-miR-3916
- hsa-miR-424-5p
- hsa-miR-4287
- hsa-miR-4302
- hsa-miR-4423-5p
- hsa-miR-4425
- hsa-miR-4437
- hsa-miR-4469
- hsa-miR-4496
- hsa-miR-451b
- hsa-miR-4524a-5p
- hsa-miR-4524b-5p
- hsa-miR-4651
- hsa-miR-4666a-3p
- hsa-miR-4674
- hsa-miR-4685-3p
- hsa-miR-4687-5p
- hsa-miR-4726-3p
- hsa-miR-4747-5p
- hsa-miR-4772-3p
- hsa-miR-4786-5p
- hsa-miR-497-5p
- hsa-miR-503-5p
- hsa-miR-5087
- hsa-miR-5196-5p
- hsa-miR-532-3p
- hsa-miR-544b
- hsa-miR-548e-5p
- hsa-miR-608
- hsa-miR-6086
- hsa-miR-642a-5p
- hsa-miR-646
- hsa-miR-6499-3p
- hsa-miR-6501-5p
- hsa-miR-6505-5p
- hsa-miR-651-3p
- hsa-miR-655-5p
- hsa-miR-6742-3p
- hsa-miR-6745
- hsa-miR-6749-3p
- hsa-miR-6758-5p
- hsa-miR-6760-3p
- hsa-miR-6764-5p
- hsa-miR-6773-3p
- hsa-miR-6777-3p
- hsa-miR-6779-3p
- hsa-miR-6779-5p
- hsa-miR-6780a-5p
- hsa-miR-6783-3p
- hsa-miR-6788-5p
- hsa-miR-6799-3p
- hsa-miR-6815-3p
- hsa-miR-6838-5p
- hsa-miR-6840-3p
- hsa-miR-6852-5p
- hsa-miR-6856-5p
- hsa-miR-6859-5p
- hsa-miR-6864-3p
- hsa-miR-6867-3p
- hsa-miR-6871-5p
- hsa-miR-6879-3p
- hsa-miR-6890-3p
- hsa-miR-6892-3p
- hsa-miR-7113-3p
- hsa-miR-7162-3p
- hsa-miR-744-3p
- hsa-miR-769-3p
- hsa-miR-769-5p
- hsa-miR-8069
- hsa-miR-887-5p
- hsa-miR-92a-1-5p
- hsa-miR-939-3p

microRNA set: PRKAR2A
